Organism: Homo sapiens
Source: Harmonizome dataset GO Biological Process Annotations 2025
Set type: biological process
Association: gene-biological process associations from curated gene annotations
Measurement: association by literature curation

Genes (17):
- RAB14 (RAB14, member RAS oncogene family)
- SLAMF8 (SLAM family member 8)
- RAB34 (RAB34, member RAS oncogene family)
- SLC4A7 (solute carrier family 4 member 7)
- SRPX (sushi repeat containing protein X-linked)
- RAB20 (RAB20, member RAS oncogene family)
- RAB43 (RAB43, member RAS oncogene family)
- MREG (melanoregulin)
- MTMR4 (myotubularin related protein 4)
- PIKFYVE (phosphoinositide kinase, FYVE-type zinc finger containing)
- RAB31 (RAB31, member RAS oncogene family)
- RAB7A (RAB7A, member RAS oncogene family)
- RAB39A (RAB39A, member RAS oncogene family)
- CORO1A (coronin 1A)
- RAB38 (RAB38, member RAS oncogene family)
- RAB32 (RAB32, member RAS oncogene family)
- MCOLN1 (mucolipin TRP cation channel 1)

Gene set: phagosome maturation
A process that is carried out at the cellular level which results in the arrangement of constituent parts of a phagosome within a cell. Phagosome maturation begins with endocytosis and formation of the early phagosome and ends with the formation of the hybrid organelle, the phagolysosome. (Gene Ontology, GO_0090382)
Link: http://amigo.geneontology.org/amigo/term/GO:0090382
